# amylin receptor complex 3

Organism: Gallus gallus
Source: Gene Ontology annotations
Aspect: cellular component
Evidence codes: IEA electronic annotation

A G protein-coupled receptor complex that serves as a receptor for amylin polypeptide (AMY) and consists of a calcitonin receptor (CTR/CALCR) and a receptor activity-modifying protein (RAMP) 3. Amylin receptor complex 3 (AMY3) also serves as a receptor for the amyloid-beta complex. Ligand binding to AMY3 results in increased cytosolic calcium ion levels and in activation on multiple intracellular signaling pathways.

Genes annotated directly (2):
- CALCR (calcitonin receptor): part of, IEA
- RAMP3 (receptor activity modifying protein 3): part of, IEA

Identifier: GO:0150058
Synonyms: AMY3 complex
Parent terms: is a amylin receptor complex
